clathrin-cargo adaptor activity
Danio rerio, Gene Ontology annotations

Bringing together a cargo protein with clathrin, responsible for the formation of endocytic vesicles.

Identifier: GO:0035615
Synonyms: clathrin adaptor activity; clathrin-associated adaptor activity
Parent terms: is a cargo adaptor activity
Aspect: molecular function
Evidence codes: IBA biological aspect of ancestor; IEA electronic annotation

Genes annotated directly (2):
- ap1s3a (adaptor related protein complex 1 subunit sigma 3a): enables, IEA
- ap2a1 (adaptor related protein complex 2 subunit alpha 1): enables, IEA

Genes annotated directly: enables, IBA (6):
ap1g2 ap1m1 ap2m1a ap2m1b dab2 si:ch211-204c21.1
